Compound: VARESPLADIB
Species: Homo sapiens
Database: Probes & Drugs

Targets (12):
- PLA2G10 (phospholipase A2 group X): biochemical pActivity 7.12
- PLA2G12A (phospholipase A2 group XIIA): biochemical pActivity 6.91
- PLA2G12B (phospholipase A2 group XIIB): biochemical pActivity 6.91
- PLA2G1B (phospholipase A2 group IB): other; biochemical pActivity 6.38
- PLA2G2A (phospholipase A2 group IIA): inhibitor; biochemical pActivity 8.05; drug target
- PLA2G2C (phospholipase A2 group IIC): biochemical pActivity 6.91
- PLA2G2D (phospholipase A2 group IID): biochemical pActivity 7.22
- PLA2G2E (phospholipase A2 group IIE): biochemical pActivity 7.3
- PLA2G2F (phospholipase A2 group IIF): biochemical pActivity 6.91
- PLA2G3 (phospholipase A2 group III): biochemical pActivity 6.91
- PLA2G5 (phospholipase A2 group V): biochemical pActivity 6.3
- PLA2G6 (phospholipase A2 group VI): biochemical pActivity 6.54
